positive regulation of aggrephagy
Homo sapiens, Gene Ontology annotations

Any process that activates or increases the frequency, rate or extent of aggrephagy.

Identifier: GO:1905337
Synonyms: up regulation of aggrephagy; up-regulation of aggrephagy; upregulation of aggrephagy
Parent terms: is a positive regulation of macroautophagy; is a regulation of aggrephagy
Regulates: positively regulates aggrephagy
Aspect: biological process
Evidence codes: IDA direct assay; IMP mutant phenotype

Genes annotated directly (6):
- HTT (huntingtin): involved in, IMP PMID:25686248
- HSPB8 (heat shock protein family B (small) member 8): involved in, IMP (part of cellular response to unfolded protein) PMID:18006506
- BAG3 (BAG cochaperone 3): involved in, IMP (part of cellular response to unfolded protein) PMID:18006506
- KAT5 (lysine acetyltransferase 5): involved in, IDA PMID:31857589
- ZDHHC19 (zDHHC palmitoyltransferase 19): involved in, IDA PMID:37802024
- CSNK2A1 (casein kinase 2 alpha 1): involved in, IDA PMID:22017874
